# HOXA7 (homeobox A7)

Organism: Homo sapiens
Source: ChEA3 tissue library, all tissues
Content: genes co-expressed with the factor in samples of this tissue

Co-expressed genes (300):
HOXA10, HOXA9, NCR2, IL23R, RP11-744K17.3, CD300LF, FAM30B, HSF5, TRIM77, ADAD1, SPINK2, ZBTB6, FAM30C, H1-8, TUBBP5, SVOPL, TUBB7P, LYSMD2, ACCSL, HNRNPA1P8, HOXA3, CD34, ACTL8, KPNA7, KRT83,
EZHIP, HOXA5, NKX2-3, CALHM6, HENMT1, NLRP11, PFN1P3, TUBB8P7, MACROH2A1, EBLN1, NLRP4, CFAP58, PABPN1L, FDPSP5, ZNF837, BOD1, NLRP13, RMI1, NLRP9, MKRN6P, SUCLG1, BCL2L10, C3orf80, PRSS57, AKR1B10P1,
HSF2BP, TECTA, ABC7-481722F1.1, SLC6A5, GDF9, PKD1L3, TUBB8P4, RP3-425C14.6, OXCT1, OOEP, HOXB3, ALG1L12P, SEPHS1P6, ABHD14B, CD164, ZAR1L, SH2D4A, GTF2A1L, OR8G5, DUXAP8, RP11-420K14.2, PUM2, KCNQ5, RP11-382B18.5, CXCL12,
PLEKHF1, HOXA4, DNMT1, RP11-420K14.3, DMRTB1, HHEX, ZFP36L2, ANTXR2, FIGLA, PCP4L1, CARD19, AK9, WEE2, TUBB8P10, RBM46, AC090945.1, ZNF840P, SCML4, RPL23AP64, AFF1, TUBB8P9, CAT, S100A5, SIN3A, RP11-50E11.2,
ADA, ABCB7, AC007394.3, EIF3E, PDPK2P, STUB1, FLT3, MSRA, KDM8, CAPN3, OR2T32P, PM20D2, GABRR3, ULK4P2, TUBB8, TPRXL, RP11-123K3.4, FAM228A, CCNB3, SEC14L1P1, UHRF1, AC008592.3, ZP4, ZAR1, UBA7,
EIF4ENIF1, TAPBPL, LAIR1, HOXA6, REC114, B3GNT2, GGACT, AC131097.4, POLDIP2, SDCCAG8, TRDC, AUP1, YTHDF3, ZNRF2P2, NCAPD2P1, ERLIN1, KLRF2, DPPA3, KHDC3L, FRG1JP, TSPAN32, ICAM2, SOHLH2, RPS3A, SIGIRR,
ORAI3, UBE2Q2, ULK4P1, FAM90A24, AK1, LRRC75A, CSPG4P13, NPR3, PPP1R2, TUBB8B, GEMIN5, TMEM50B, AK2, C1QTNF4, DDX4, RBM42, SLC25A52, ZNF277, EGFL7, GYG1, AC010091.1, CPNE7, DEAF1, SUPT20HL2, UMODL1,
RP3-454G6.2, RALY, MSRB3, ELMO1, NFE2, COMT, MAP7, FBXL15, RCC1L, ME3, ABCC6P1, RP11-927P21.7, CTD-2547E10.6, NPM1P34, FAM220A, TALDO1, ABO, RAB8A, AURKC, LAT2, HDGFL1, HOXB7, OOSP2, HOXC10, C11orf40,
RIOX1, CTBP2P6, DCAF11, AP000354.2, CARD6, NSMCE4A, CPTP, DPPA5, NHERF1, MTCYBP22, TBCC, MYLK4, FHL1, OVCA2, SERPINB1, RGL4, RP11-69L16.5, BMS1P2, CYTL1, CNBD1, TENT4A, SPTLC1P1, SDHAP1, CATSPER1, AC027682.1,
KRT17P4, PAIP1, RP11-697N18.3, PINK1, SPDYC, ZC2HC1B, MYOZ3, C21orf91, RP1-253B10.1, RP11-885B4.2, LIMA1, RPL21P119, FAM90A12, SYNM, GATA2, GNAT2, SAXO1, BTG4, TRAPPC6A, RPL21P47, ECH1, RP11-350E12.5, CD99P1, AC097374.2, XXBAC-BPG248L24.12,
RNF126, GGT5, ARL6IP4, RP11-343C2.9, GLCCI1, ELK3, ETFA, HOMER2P2, DPPA3P2, RP11-1223D19.2, SHE, AC245100.1, NBPF3, SIGLEC22P, KLRC1, RP11-153M7.1, ERG, ZNF705A, RP11-23J9.7, RABGEF1, AVP, ZBTB45P1, TRAPPC3, CCNB1IP1, CCDC42,
ARHGAP10, OR2C3, PYCARD, TACC3, GOLGA8M, CRHBP, C14orf39, GSTM2, TNFSF4, PTCHD3P1, IQGAP2, VTA1, PRDM13, TDRD6, ARHGDIB, STAC3, POLR3GL, NOL12, TUBB8P11, NLRP5, SKOR1, CHKA, TMEM267, PSMB10, UNKL
